Gene set: protein tyrosine phosphatase activity (GO:0004725)
Species: Caenorhabditis elegans
Database: WormEnrichr library GO Molecular Function GeneRIF
Set type: genes linked to the term through PubMed papers that mention both

Genes (33):
- apl-1 (Amyloid-beta-like protein)
- arf-6 (ADP-ribosylation factor 6)
- cdc-25.1 (M-phase inducer phosphatase cdc-25.1)
- cdc-25.3 (M-phase inducer phosphatase cdc-25.3)
- cdk-1 (Cyclin-dependent kinase 1)
- ced-12 (Cell death abnormality protein 12)
- ced-5 (Dedicator of cytokinesis protein 1)
- ceh-34 (Homeobox protein ceh-34)
- cel-1 (mRNA guanylyltransferase)
- ces-1 (C2H2-type domain-containing protein)
- daf-16 (Forkhead box protein O)
- daf-2 (Insulin-like receptor subunit beta;Protein kinase domain-containing protein;receptor protein-tyrosine kinase)
- dep-1 (Receptor-type tyrosine-protein phosphatase dep-1)
- egg-3 (Protein tyrosine phosphatase-like protein egg-3)
- egg-4 (Inactive protein-tyrosine phosphatase egg-4)
- egg-5 (Inactive protein-tyrosine phosphatase egg-5)
- egl-15 (Myoblast growth factor receptor egl-15;receptor protein-tyrosine kinase)
- eya-1 (Protein phosphatase eya-1)
- ida-1 (Receptor-type tyrosine-protein phosphatase-like ida-1)
- ilcr-2 (Interleukin cytokine receptor-related protein 2)
- lip-1 (Dual specificity protein phosphatase lip-1)
- mbk-2 (Dual specificity tyrosine-phosphorylation-regulated kinase mbk-2)
- mtm-1 (Phosphatidylinositol-3,5-bisphosphate 3-phosphatase mtm-1)
- mtm-3 (Phosphatidylinositol-3,5-bisphosphate 3-phosphatase MTMR3)
- mtm-6 (Phosphatidylinositol-3,5-bisphosphate 3-phosphatase MTMR6;phosphatidylinositol-3,5-bisphosphate 3-phosphatase)
- mtm-9 (Myotubularin-related protein 9)
- pag-3 (Zinc finger protein GFI1 homolog pag-3)
- pat-3 (Integrin beta pat-3)
- pdk-1 (3-phosphoinositide-dependent protein kinase 1)
- ptp-3 (Tyrosine-protein phosphatase Lar-like;protein-tyrosine-phosphatase)
- sdf-9 (Protein sdf-9)
- smn-1 (Tudor domain-containing protein)
- vpr-1 (Major sperm protein)
